Organism: Homo sapiens
Source: MSigDB 2026.2.Hs, GO cellular component

Members (10):
- APOC3 (apolipoprotein C3)
- APOA5 (apolipoprotein A5)
- APOE (apolipoprotein E)
- APOH (apolipoprotein H)
- APOA1 (apolipoprotein A1)
- APOB (apolipoprotein B)
- APOC2 (apolipoprotein C2)
- APOC1 (apolipoprotein C1)
- APOA2 (apolipoprotein A2)
- APOA4 (apolipoprotein A4)

Gene set: GOCC_CHYLOMICRON
chylomicron
Exact source: GO:0042627
